Organism: Homo sapiens
Source: ChEA3 tissue library, colon
Content: genes co-expressed with the factor in samples of this tissue

Co-expressed genes (300):
IFRD1, TUBB2A, SLC25A25, DUSP2, ARC, AREG, LYPD3, TNFSF9, USP17L1, USP17L4, SRXN1, ODC1, VGF, CTSV, KLHL40, SBSN, ATP5MC1P1, IER2, LAMC2, GAST, RP11-1195F20.7, MKNK2, NR4A1, IL17C, PPP1R15A,
ATF3, GCLC, RAET1L, TUFT1, ZNF165, RDH8, LAMA3, LMNA, KLHL21, SDC4, TCEA1P1, CSRNP1, TYW1B, CXorf51A, CYSRT1, CBX4, GATAD2A, PORCN, EBLN1, SPAG9, JUNB, CGB8, ZNF394, IER3, JUN,
FOSB, TUBB2BP1, EGR1, H1-10, TIMP1, MAP1LC3B, HOMER1, CLU, ZSCAN5B, ATF4, LRWD1, DNAJB1, JUND, EIF4A3, RMC1, TULP2, SOX8, ING1, OVOL1, GADD45B, RP11-465B22.3, AGTPBP1, GARIN4, TMEM41B, ZKSCAN5,
FOS, FAM220A, GOLGA8CP, PNPLA8, NFKBIE, TMPRSS9, GADD45A, POR, PLK3, SERTAD1, ZNF473, ZNF77, IER5, RNF224, KCTD5, BAIAP2, CCK, PER1, STX1A, DUSP1, CEP131, NFKBIA, OSGIN2, OTUD1, RHOB,
PRKRIP1, TMEM270, FNDC11, SIRT1, MARK3, TPT1, TSPYL2, PIGH, SERPINI1, CGB5, STRA8, CH507-42P11.8, RPL31P47, BBC3, SFR1, ASNS, TUBB3, PITRM1, TNFRSF10B, UBXN1, NXF1, GGTA2P, MOAP1, ASTL, IL15,
MAFA, FBXO33, DNAJA1, RIPK4, SQSTM1, CRYBA4, DAGLB, WDR47, HABP4, NDUFV1, SIK1, FAM53C, PITHD1, LRRC20, ELOVL3, RP11-779O18.2, USP17L7, SRP54, UBC, USP9X, H1-6, RSL24D1, ACAP3, SKP1, LGALS7B,
ZFP36, PGPEP1L, RABGEF1, ELOF1, ANKRD24, HEXIM1, ZSCAN21, ACTBL2, CWC25, DAP3, CDK7, RLF, SAMD15, CLBA1, PLEKHG2, H1-0, MYLIP, CCDC87, CHCHD7, H3-3B, SLC25A4, DDX39A, SAR1A, LAMB3, TTC1,
SUN1, LSG1, METTL23, TMEM198, ZNF277, PIM3, NFIL3, RGS9BP, RPL34, SGMS2, KLF6, SNAI1, INPP5K, SAP18, RPS5, KIDINS220, ASMTL, DPPA5P4, KLF2, UBL5, SERPINB1, EGR3, CD69, CITED2, ANXA1,
SRSF7, ADRA2B, YJU2B, CDK5, NODAL, HSPA1A, ATP6V1D, ADPRHL1, AXIN1, ZNF860, SELENOK, TSNAX, CFAP20, SWI5, HSPA1L, ESS2, TPPP, NFKBIL1, PTPN1, KLC3, PHF1, GCK, DUSP8, INSIG1, C11orf96,
CBARP, EIF3G, ZNF212, IZUMO4, MICU1, ULBP1, ELK2BP, BRAT1, PIP4P1, PARD6B, MAP2K3, KLF4, TBC1D17, PPM1J, RHEBL1, SKIC2, PNP, RPS13, PMAIP1, CETN2, RGCC, YPEL5, GPX4, PPP2R5B, APTX,
DAPK3, ARG2, RP11-529G21.3, WNT9A, PIM1, GPBP1, GCDH, UBE4A, SESN2, ARL6IP1, FAM222A, ITPKC, RP5-850E9.3, ULBP2, TPPP3, PPP1R15B, PPFIA3, ATG101, IQUB, TIMM29, HOMER2P1, TCHHL1, ZNF878, DYRK3, CDC37,
PRDX1, KIF3A, GNL1, YKT6, CCS, BCAS2, SELENOO, ANKRD42, TMEM205, SNRNP48, DNAJC1, WIPI2, SIRT2, NFKB2, TEX14, INTS13, GPR19, RAE1, COMMD6, RP11-114H24.2, GABARAPL2, BUD31, JMJD6, CD83, RP11-466G12.2

Transcription factor: DDIT3 (DNA damage inducible transcript 3)
